microRNA set: bone morphogenesis (GO:0060349)
Species: Rattus norvegicus
Database: miEAA, GO Annotations indirect mature

microRNAs (1):
- rno-miR-21-5p
